Organism: Homo sapiens
Source: Enrichr library Rummagene kinases
Set type: gene sets mined from supplementary tables of open-access papers
Resource: https://rummagene.com/

Genes (19):
CCL15, CASC3, SHC1, SLC38A12, ISYNA1, ERBB2, PPM1E, ARHGAP23, NEUROD2, CCL23, TCAP, TNS4, PPM1D, IKZF3, RAD23B, PTPA, CACNG4, MIEN1, UTP18

Gene list: PMC9582139-Table 1.xlsx-ERBB2-KD Fusion Patients-Gene2 ERBB2
Study: PMC9582139
